PD228041
Homo sapiens, Probes & Drugs

Targets (4):
- ALDH1A1 (aldehyde dehydrogenase 1 family member A1): biochemical pActivity 5.05
- AMPC: biochemical pActivity 4.0
- GLA (galactosidase alpha): biochemical pActivity 6.1
- TGR: biochemical pActivity 4.3
